# C-4 methylsterol oxidase activity

Organism: Schizosaccharomyces pombe
Source: Gene Ontology annotations
Aspect: molecular function
Evidence codes: IBA biological aspect of ancestor

Catalysis of the reaction: 4,4-dimethyl-5alpha-cholest-7-en-3beta-ol + 6 Fe(II)-[cytochrome b5] + 5 H+ + 3 O2 = 4alpha-carboxy-4beta-methyl-5alpha-cholest-7-ene-3beta-ol + 6 Fe(III)-[cytochrome b5] + 4 H2O.

Genes annotated directly (1):
- erg25 (C-4 methylsterol oxidase): enables, IBA

Identifier: GO:0000254
Synonyms: 4-methylsterol oxidase activity
Parent terms: is a oxidoreductase activity, acting on paired donors, with incorporation or reduction of molecular oxygen, another compound as one donor, and incorporation of one atom of oxygen
